Organism: Gallus gallus
Source: Gene Ontology annotations
Aspect: biological process
Evidence codes: IBA biological aspect of ancestor; IEA electronic annotation

Genes annotated directly (1):
- A0A8V0ZER3: involved in, IBA

Genes annotated directly: involved in, IEA (7):
- TRIM25 (tripartite motif containing 25)
- TRIM8 (tripartite motif containing 8)
- PTX3 (pentraxin 3)
- GSN (gelsolin)
- TMEFF1 (transmembrane protein with EGF-like and two follistatin-like domains 1)
- MID2 (midline 2)
- LRRC15 (leucine rich repeat containing 15)

GO term: host-mediated suppression of symbiont invasion
A process in which a host inhibits or disrupts the entry of a symbiont into a host cell.
Identifier: GO:0046597
Synonyms: blocking of symbiont entry into host cell; negative regulation of viral penetration into host cell; prevention of symbiont entry into host cell
Parent terms: is a innate immune response; is a host-mediated perturbation of symbiont process
